GO term: integrin alphav-beta8 complex
Species: Xenopus tropicalis
Database: Gene Ontology annotations
Description: An integrin complex that comprises one alphav subunit and one beta8 subunit.
Identifier: GO:0034686
Synonyms: alphav-beta8 integrin complex
Parent terms: is a integrin complex
Aspect: cellular component
Evidence codes: IBA biological aspect of ancestor

Genes annotated directly (1):
- itgav (integrin subunit alpha V): part of, IBA
